Phenotype: increased circulating histamine level
Species: Mus musculus
Database: Mouse Genome Informatics, Mammalian Phenotype annotations of single-gene genotypes
Description: increase in the amount per unit of blood of histamine, an amine derived from the decarboxylation of histidine that is involved in local immune responses, in regulating physiological function in the gut, and that acts as a neurotransmitter for the brain, spinal cord, and uterus; histamine is involved in the inflammatory response and has a central role as a mediator of itching
Identifier: MP:0030758
Parent terms: is a increased histamine level; is a abnormal circulating histamine level

Genes whose perturbation gives this phenotype (1):
- Rabgef1 (RAB guanine nucleotide exchange factor (GEF) 1): Rabgef1<tm1Glli>/Rabgef1<tm1Glli> PMID:15235600
